Organism: Xenopus laevis
Source: Alliance of Genome Resources disease annotations
Evidence codes: IEA electronic annotation

Associated genes (2):
- traf7.L (TNF receptor associated factor 7 L homeolog): implicated via orthology, IEA based on TRAF7 (Hsa)
- traf7.S (TNF receptor associated factor 7 S homeolog): implicated via orthology, IEA based on TRAF7 (Hsa)

Disease: adenomatoid tumor
A small, circumscribed, benign tumor of the genital tract, composed of small glandlike spaces lined by flattened or cuboidal mesothelium-like cells. (From Dorland, 27th ed)
Identifier: DOID:746
Synonyms: adenomatoid tumors; adenomatoid tumour; benign localised epithelial mesothelioma; benign localized epithelial mesothelioma
Parent terms: is a benign mesothelioma; is a adenoma
